Organism: Rattus norvegicus
Source: PANTHER Pathway, Enrichment Map gene sets
Note: members projected from human orthologs

Genes (3):
Mat1a Mat2a Mtr

Pathway: S-adenosylmethionine biosynthesis
Identifier: P02773
